Organism: Mus musculus
Source: Gene Ontology annotations
Aspect: cellular component
Evidence codes: IBA biological aspect of ancestor; IEA electronic annotation; IPI physical interaction; ISO sequence orthology; ISS sequence or structural similarity

Genes annotated directly (6):
- Gria4: part of, ISS; ISO
- Grik1: part of, IPI with Grik2 PMID:17174564; IPI with Grik5 PMID:17174564; IBA; ISO
- Grik2: part of, IPI with Grik5 (part of hippocampus CA3) PMID:12954862; IPI with Grik4 (part of hippocampus CA3) PMID:12954862; IPI with PR:Q60934 PMID:17174564; IPI with Grik5 PMID:17174564; 3 more
- Grik3: part of, IBA
- Grik4: part of, IPI with Grik2 (part of hippocampus CA3) PMID:12954862; IPI with Grik5 (part of hippocampus CA3) PMID:12954862; IBA; IEA
- Grik5: part of, IPI with Grik2 (part of hippocampus CA3) PMID:12954862; IPI with Grik4 (part of hippocampus CA3) PMID:12954862; IPI with Grik2 PMID:17174564; IPI with PR:Q60934 PMID:17174564; 2 more

GO term: kainate selective glutamate receptor complex
An assembly of four or five subunits which form a structure with an extracellular N-terminus and a large loop that together form the ligand binding domain. The C-terminus is intracellular. The ionotropic glutamate receptor complex itself acts as a ligand gated ion channel; on binding glutamate, charged ions pass through a channel in the center of the receptor complex. Kainate receptors are multimeric assemblies of GluK1-3 (also called GluR5-7), GluK4 (KA1) and GluK5 (KA2) subunits.
Identifier: GO:0032983
Parent terms: is a ionotropic glutamate receptor complex; is a potassium channel complex; is a sodium channel complex
